phosphocholine phosphatase activity
Bos taurus, Gene Ontology annotations

Catalysis of the reaction: phosphocholine + H2O = choline + phosphate.

Identifier: GO:0052731
Parent terms: is a phosphatase activity
Aspect: molecular function
Evidence codes: IBA biological aspect of ancestor; IEA electronic annotation

Genes annotated directly (1):
- PHOSPHO1 (phosphoethanolamine/phosphocholine phosphatase 1): enables, IBA; IEA
